galanin receptor activity
Homo sapiens, Gene Ontology annotations

Combining with galanin to initiate a change in cell activity.

Identifier: GO:0004966
Parent terms: is a neuropeptide receptor activity
Aspect: molecular function
Evidence codes: IBA biological aspect of ancestor; IDA direct assay; IEA electronic annotation; IMP mutant phenotype; TAS traceable author statement

Genes annotated directly (4):
- GAL (galanin and GMAP prepropeptide): enables, IMP PMID:25691535
- GALR1 (galanin receptor 1): enables, IDA PMID:24517231; TAS PMID:7524088; IEA; IBA
- GALR2 (galanin receptor 2): enables, IDA PMID:24517231; IDA PMID:9480833; IDA PMID:9832121; IEA; 1 more
- GALR3 (galanin receptor 3): enables, IDA PMID:24517231; TAS PMID:9722565; IDA PMID:9832121; IEA; 1 more

Genes annotated directly: enables, IBA (5):
CYSLTR1, CYSLTR2, MCHR2, RXFP3, RXFP4
